Pelagibacterium halotolerans B2: curated Gene Ontology annotations
Source: UniProt-GOA
Evidence codes: EXP inferred from experiment; IDA direct assay

homoserine O-succinyltransferase activity (molecular function, GO:0008899)
- metAS (Homoserine O-succinyltransferase): enables, EXP PMID:28581482

hydrolase activity, acting on ester bonds (molecular function, GO:0016788)
- KKY_2869 (BD-FAE-like domain-containing protein): enables, IDA PMID:22481638
